cellular response to misfolded protein (GO:0071218)
Caenorhabditis elegans, WormEnrichr library Coexpression Predicted GO Biological Process 2018

Set type: genes predicted for the term from their co-expression with genes already linked to it

Genes (166):
glp-1, rpn-3, marc-3, cyp-31A3, dna-2, gon-14, inx-14, srdf-3, sart-3, snpc-1.2, rpt-2, orc-1, F26F2.7, mut-7, daf-41, cdc-25.1, puf-6, rme-2, asb-1, gfat-2, app-1, cpg-1, sqv-1, cgh-1, gld-3,
hrde-1, usip-1, tbcd-1, ntl-2.2, msh-6, pgm-3, pold-1, hcp-2, samp-1, gla-3, drp-1, nos-1, hpr-17, swah-1, plk-2, hpo-9, atx-3, him-18, C36A4.4, polh-1, ufd-3, ipla-3, ooc-3, par-5, ifet-1,
erl-1, aka-1, nse-1, ima-2, cyb-2.2, rcor-1, tdc-1, lst-4, pas-4, puf-3, hxk-1, npp-9, nud-1, T05H10.1, zipt-7.1, C04B4.2, rtel-1, elli-1, mex-5, pas-2, vps-26, meg-1, ptr-2, cec-10, cyp-31A2,
vps-35, sqv-5, hrpk-1, zyg-11, tbc-20, tdpt-1, ani-2, C17G10.1, oma-2, cyb-2.1, ZK973.1, psr-1, nprl-3, rml-1, eif-2A, cpb-1, puf-5, sluh-7, rbbp-5, chin-1, aos-1, cpb-3, fsn-1, inx-22, cdc-7,
rde-3, pgap-1, spn-4, immt-2, cogc-5, nfx-1, abi-1, pzf-1, unc-59, czw-1, rpt-1, gly-20, meg-2, air-1, rpn-1, cye-1, sun-1, zif-1, chl-1, pup-2, hop-1, wago-4, rpn-8, gpd-4, wee-1.3,
dagl-2, uba-1, tbc-2, ctns-1, mans-4, rnp-8, ima-1, vha-7, npp-22, daf-18, ect-2, gpd-1, him-3, T12C9.7, ran-3, mre-11, ife-3, cas-2, rpn-9, F44E7.4, sep-1, rab-6.1, rga-3, K12D12.5, algn-8,
rpn-5, nish-1, zwl-1, rpn-2, such-1, sdha-2, nmy-2, spe-39, mex-1, zipt-11, mex-6, rbg-3, taf-11.3, mei-2, dhhc-6, exo-1
